Organism: Homo sapiens
Source: miEAA, miRTarBase mature

microRNAs (41):
- hsa-miR-1273h-5p
- hsa-miR-149-3p
- hsa-miR-193a-3p
- hsa-miR-214-3p
- hsa-miR-24-3p
- hsa-miR-26a-5p
- hsa-miR-26b-5p
- hsa-miR-30b-3p
- hsa-miR-30c-1-3p
- hsa-miR-30c-2-3p
- hsa-miR-3122
- hsa-miR-3185
- hsa-miR-3619-5p
- hsa-miR-3689a-3p
- hsa-miR-3689b-3p
- hsa-miR-3689c
- hsa-miR-383-3p
- hsa-miR-3913-5p
- hsa-miR-3937
- hsa-miR-4284
- hsa-miR-4436b-3p
- hsa-miR-4480
- hsa-miR-450a-1-3p
- hsa-miR-4519
- hsa-miR-4728-5p
- hsa-miR-4767
- hsa-miR-5008-5p
- hsa-miR-5693
- hsa-miR-6165
- hsa-miR-6513-5p
- hsa-miR-6779-5p
- hsa-miR-6780a-5p
- hsa-miR-6785-5p
- hsa-miR-6788-5p
- hsa-miR-6799-5p
- hsa-miR-6883-5p
- hsa-miR-7106-5p
- hsa-miR-761
- hsa-miR-7977
- hsa-miR-873-5p
- hsa-miR-887-5p

microRNA set: CPSF2
